Organism: Homo sapiens
Source: DISEASES (Jensen lab), knowledge channel; confidence from 1 to 5

Genes annotated directly: confidence 5, MedlinePlus (19):
- TNNI3 (troponin I3, cardiac type)
- NEXN (nexilin F-actin binding protein)
- PLN (phospholamban)
- TCAP (titin-cap)
- PRKAG2 (protein kinase AMP-activated non-catalytic subunit gamma 2)
- TNNT2 (troponin T2, cardiac type)
- MYH7 (myosin heavy chain 7)
- ACTC1 (actin alpha cardiac muscle 1)
- ACTN2 (actinin alpha 2)
- CALR3 (calreticulin 3)
- MYBPC3 (myosin binding protein C3)
- CSRP3 (cysteine and glycine rich protein 3)
- MYL2 (myosin light chain 2)
- MYL3 (myosin light chain 3)
- VCL (vinculin)
- MYOZ2 (myozenin 2)
- TPM1 (tropomyosin 1)
- JPH2 (junctophilin 2)
- TTN (titin)

Term: familial hypertrophic cardiomyopathy
A hypertrophic cardiomyopathy that is characterized by thickening of the heart muscle and has material basis in autosomal dominant inheritance of one or more gene mutations.
Identifier: DOID:0080326
Synonyms: familial asymmetric septal hypertrophy; familial hypertrophic cardiomyopathies; familial ventricular hypertrophy; hereditary ventricular hypertrophies; hereditary ventricular hypertrophy; obstructive asymmetric septal hypertrophy
Parent terms: is a hypertrophic cardiomyopathy; is a genetic disease
